# DNA2-related mitochondrial DNA deletion syndrome

Organism: Homo sapiens
Source: Orphanet rare diseases and associated genes

A rare, genetic, mitochondrial oxidative phosphorylation disorder characterized by either late-onset myopathy with progressive external ophthalmoplegia and muscular weakness (predominantly limb-girdle) or early-onset myopathy presenting with decreased fetal movements, congenital ptosis, progressive external ophthalmoplegia, hypotonia and, variably, joint contractures. Reduced content and multiple deletions of mitochondrial DNA is observed in muscle biopsy.

Associated genes (1):
- DNA2 (DNA replication helicase/nuclease 2): disease-causing germline mutation(s), PMID:23352259

Identifier: ORPHA:352470
Parent terms: is a Multiple mitochondrial DNA deletion syndrome; is a Mitochondrial myopathy
